Compounds and their targets, DrugCentral
Organism: Candida albicans

anidulafungin: Beta-1,3-glucan synthase catalytic subunit 1 (GSC1; inhibitor; mechanism of action; pIC50 7.75; enzyme)
caspofungin: 1,3-beta-D-glucan synthase catalytic subunit (CaFKS1; pIC50 9.62; unclassified)
caspofungin: Beta-1,3-glucan synthase catalytic subunit 1 (GSC1; inhibitor; mechanism of action; pIC50 8.89; enzyme)
griseofulvin: Tubulin beta chain (TUB2; structural)
ibrexafungerp: Beta-1,3-glucan synthase catalytic subunit 1 (GSC1; inhibitor; mechanism of action; pIC50 8.35; enzyme)
micafungin: Beta-1,3-glucan synthase catalytic subunit 1 (GSC1; inhibitor; mechanism of action; enzyme)
pyrimethamine: Dihydrofolate reductase (DFR1; pIC50 5.3; enzyme)
trimethoprim: Dihydrofolate reductase (DFR1; pIC50 8.66; enzyme)
trimetrexate: Dihydrofolate reductase (DFR1; pKi 8.72; enzyme)
